Factor: ELF4 (E74 like ETS transcription factor 4) (part 2 of 3)
Species: Homo sapiens
Database: GTRD 20.06
Method: at least one ChIP-seq meta-cluster of the factor in the promoter, -1000 to +100 bp from the transcription start site

Bound genes, continued:
ZSCAN9, NUFIP1, RBM33, H4C4, SOCS4, DCAF13, ATP5MC2, TNPO3, WRAP53, NDUFA2, TRIM16, ANKRD16, ZNF221, ZKSCAN4, KBTBD6-DT, HCLS1, LGR6, ENSG00000271002, H2AZ1, MKNK1, RAPGEF3, BIVM, EDARADD, B3GNT3, ENSG00000283108,
PSMD4, DQX1, ZNF622, SLC17A5, PRMT6, WDR7, FMO4, ANKMY1, MAT2A, AC004771.3, STX1B, SDSL, MIR145, SMIM30, CYP2E1, LINC02525, COPE, SLC35A1, ELMO2, ZNF266, SLX4IP, APLF, PISD, MSL3, ENSG00000231856,
RNF216, POLI, IQGAP1, ENSG00000265028, FRG1CP, OTUD6B, ENSG00000260669, SHB, CLPB, SPIDR, TRUB1, NCAPG, ENSG00000282836, GID4, ZFP64, BUD13-DT, SNRPF-DT, USF1, R3HCC1L, PLTP, PHTF2, ENSG00000239969, PTPN7, NELFA, ENSG00000272269,
ENSG00000260572, CIAO2B, DXO, FGD5-AS1, AP2M1, OTUD6B-AS1, EOLA1, ID2, GTPBP2, TIMM10B, UBXN4, WDR83, TIPIN, ALG10, WWP1, TFIP11, GOLGA8B, PPCS, AC068831.6, NRDC, CREB3L4, GANAB, ENSG00000234819, PHAX, CHMP4B,
ENSG00000251026, JMJD1C, PCSK6, PRKAG1, DHX30, CARHSP1-DT, SLC25A38, NAA40, MIR4754, IPO8, TRAPPC13, POLR3A, IP6K2, STPG2, PCLAF, ENSG00000281311, ENSG00000234629, FZR1, EXD2, ENSG00000283563, ORC2, ITPR1, POLR3F, NOSIP, EIF2AK1,
EPM2A-DT, ANP32A, NME1, GABPA, TMEM126A, CDC42BPG, TEX22, CT55, ENSG00000258633, LRRC37A5P, ENSG00000255198, TMEM39A, RUSF1, DCN, SLC35C1, AC010525.1, BBS12, RFK, ENSG00000226853, CCDC14, EP300, RUSF1-DT, TSPAN3, MRPS15, ERV3-1,
YARS1, FRA10AC1, NPAT, NUTF2, BPTF, SMIM7, AC100778.3, SIPA1L3, FBXW5, APBA3, RNF207, RAD51B, MIR3667HG, TRCR1, ZKSCAN8, ENDOG, ZNF558, SPDYC, CASC9, LOC124900193, CARS2, AC023906.3, TARS1, AL033504.1, DMAP1,
ZNF160, ENSG00000255507, TMEM123, COX6B1, SLC36A1, SLC25A10, SNRPB2, COX7A2, ENSG00000228144, ZNF429, UFM1, ENSG00000267986, AL022157.1, ABCC3, SMC6, DCTN3, MAD2L1, TTC16, DDX39B-AS1, HIBCH, IRF7, DLX1, ALKBH7, MARS1, BDP1,
MPG, IRF2-DT, WDR83OS, INTS4, DPY19L3-DT, XRCC4, COQ3, CHD9, LINC00501, ENSG00000260338, SNIP1, TOB1-AS1, MYC, GDF11, ST20-MTHFS, ATP5PF, NGLY1, SPECC1, MED27, BBS10, C17orf75, MSH6, CBFA2T3, HSPA4, YBEY,
C2CD2L, LL0XNC01-250H12.3, LINC02210-CRHR1, RRS1-DT, ENSG00000277072, ENSG00000278144, ENSG00000203441, SNRPD1, FBXO46, BLOC1S3, UQCRH, ZNF273, FLJ46284, PASK, PRIM2, AADAT, RIMBP2, DOK1, ENSG00000226553, KIF23-AS1, RNVU1-3, MACC1, LMAN1L, FBL, MKI67,
ENSG00000260219, BCCIP, RPL10A, CLN3, ABCA7, TFRC, DIS3, ENSG00000204055, AC008686.1, B3GALT9, LRRIQ3, GHDC, ENSG00000267265, RNF10, SPCS2, GARS1, FAM227B, LINC01376, DBP, TPX2, GGA1, SLC26A2, ENSG00000258017, PTGES2, WIPF2,
KMT2A, SLC9A1, DNAJB13, MFF-DT, ENSG00000261884, GNG5B, ZNF486, ESS2, IER2, KCTD18, LPCAT4, SUPV3L1, ISL2, LINC02432, ENSG00000260233, ZBTB4, H4C5, NICN1, PTER, MMUT, ENSG00000243024, ENSG00000269514, TRIM23, BANF1, ENSG00000259943,
FBXO34, ENSG00000255568, C11orf71, ZNRD2, ENSG00000233246, COMMD4, LINC01399, IFT20, IGF2BP3, ID2-AS1, ENSG00000239523, SRSF5, ZFPL1, KIF23, ARAF, INO80, HIPK3, METTL2B, ARID1A, PSME3, AC127024.2, WDR48, ERCC6L2-AS1, RNF215, OSTC,
SYT11, STXBP2, SLFN13, RNVU1-18, GTF2A2, ZNF81, AC002310.4, ADAP2, DHX8, ENSG00000226944, JMJD4, LINC02281, DLST, ENSG00000236677, INTS6, ZCCHC10, ZNF585B, DHX40, CALR3, SNRPD3, FO704657.1, BCORL1, CROT, GUSBP2, Y_RNA,
ARID4B, PARP9, CTNNA2, GALNT2, PLAGL2, INKA2, HECW1, ENSG00000214347, ZNF200, MADD, AC013394.1, PHLDA1, RSKR, MRPL9, FMC1, HEMK1, TOP1MT, DMTF1, BNIP1, NPTN, TBC1D22B, TRNT1, WASF2, ADAT1, ENSG00000258101,
BCAN-AS2, OR52W1, EIF2B1, CCDC51, SP100, HIKESHI, LINC02506, SMIM12, ENSG00000255513, AC034102.3, PCGF3, POLD4, CPOX, PACC1, TAF1B, CEP350, THOC5, ENSG00000262587, ETV3, MRPL28, AL160291.1, ATP5F1E, ENSG00000264920, DDX11-AS1, STAG3L3,
ENSG00000262099, TYW1, LINC00847, LYRM2, R3HDM2-DT, IARS1, UBA2, NUDT19P5, SPAG8, IQGAP2, CIP2A, HDAC11, CDCA5, C16orf95, TMEM109, TOMM6, MIR5087, PPAN-P2RY11, LAS1L, ZNF444, PRP4K, SNORD60, MRPL20-AS1, MRPS18B, ENSG00000267144,
NUDT21, MARF1, TMEM14A, RPL35A, ENSG00000148362, LINC02210, PAN2, VANGL1, MTFR2, PAXIP1, PGAP3, SLC37A3, ANKHD1, SNX1, MOB4, SEH1L, BLZF1, AC016257.1, IQCH, PCGF2, RFXANK, TBCK, PEX26, SCAMP3, ST7L,
CD33, DHRS12, CFL1, SLC33A2, PPP1R35, FAAP24, OR1Q1, CD68, ZFYVE19, ENSG00000233509, CLTA, HOOK2, CDK6-AS1, H2AC15, ERMAP, AC009403.2, AC084864.1, ENSG00000257512, TBCD, PEX16, TNFAIP8, AL353708.1, PDAP1, GZF1, AC010894.3,
HM13, PADI1, ERC1, NOP2, BRD7, PLA2G15, HNRNPUL2-BSCL2, ANKRD24, FEM1A, USB1, CWC27, KRABD4, PADI2, ARID1B, DTWD1, MEN1, CELF3, KAT7, RGS12, SUGP1, VPS26B, CHEK2, IZUMO1, PNCK, QARS1,
PRMT3, SDHAF3, CFL1P1, MYO1C, FAM120AOS, AC053503.5, ENSG00000280277, UCKL1, CDC123, ARMC8, DIS3L2, CFAP298-TCP10L, BACC1, MRPL42P6, CITED1, SNHG20, ENSG00000267188, SENP1, RNVU1-22, NOB1, MINCR, PRPF40B, LAMP2, ZNF669, ICMT,
AGBL5, ZNF878, CNBD2, RAB7A, CHPF, RNMT, NKRF, SERP1, FBXO4, HCG20, VMA22, IPO11, RPS21-DT, GATAD1, SAP30L-AS1, COMTD1, PIGV, H4C12, MASTL, LAMTOR4, CAP1, ARHGDIA, TMEM217, BSCL2, MIR942,
POC5, MYL12-AS1, ALAD, SEPTIN8, ENSG00000205464, AC097532.2, CEPT1, APC, AC009305.1, ARHGAP11B-DT, EMC1, TREML2, MRFAP1L2, PTS, LINC01162, ENSG00000254427, AC015813.1, ZCWPW1, CANX, AC083843.2, ITGA7, ATP5MC1, ASAH2B, SMARCAL1, PSMD11,
DDX25, AKAP10, RPL37A-DT, EARS2, CEP97, PPP1R3D, VARS2, ZNF416, AC074032.1, ICE1, MCPH1-DT, RBM45, EDEM3, ZNHIT3, ZFYVE1, TIGD6, DDX20, SNRNP25, RAD1, CEP43, TSG101, ENSG00000254692, ENSG00000267477, AC011815.1, KDM2A,
CAAP1, AREL1, EMG1, JARID2, RPS6, PDSS2, ZNF569, CCDC171, AC092069.1, ENSG00000272086, TMEM242, ENSG00000266969, OAZ1, NUDCD1, ATP5MF-PTCD1, ABRAXAS1, UVRAG, ENSG00000234142, AP005329.3, TSPAN8, RSRC2, STAG3L4, CDC40, DOCK4, NHLRC3,
ZBTB7B, MIPOL1, POLR3GL, COMMD1, PRPF38B, RSRC1, NDUFB3, ZNF862, ENSG00000247735, RPS2, SIGMAR1, SPAG5, MTHFD2L, IFRD1, SON, NDUFB2-AS1, CTSA, LRRC23, ENSG00000116957, POLR2J, EIF5A2, SMG5, ADAMTSL5, ARHGAP1, TLE5,
ENSG00000264538, TOMM40L, ERCC6L2, EFCAB11, RBM15, HSBP1, B9D2, TBCC, ENSG00000229386, SERPINI1, SERAC1, DNAH7, SNRNP200, LINC01029, ZNF726, RNA5SP174, COX6A1, ZNF321P, UTP3, ENSG00000214646, CIRBP, PITHD1, RPS6KB2, UNC50, RPS27A,
UFSP2, RN7SL521P, TBC1D8B, CCNT2, TOR1AIP1, FYCO1, CLIC1, SRRM1, DFFA, ENPP3, SNORD49A, LETMD1, CRK, EXOSC6, FAM13B, DNAJC25, SNHG16, ZNF133, USP42, INTS6-AS1, TMEM11, CDK9, ZNF2, PLBD1-AS1, ZNF341-AS1,
MGAT2, TRA2B, TTC23L, ZMAT2, C17orf100, ZNF621, ENSG00000261202, RPL17, SEC1P, PIBF1, UTS2B, MMP15, MIR3124, RPL41, WDR1, POP5, AC008764.6, KLHDC4, LOC101928087, VTRNA1-1, ENSG00000260729, SLC25A36, ELMOD2, PIP4K2B, DENND6B,
ZNF770, AFG1L, LINC00921, C4orf46, ADSS2, RNF25, ADCK1, AKAP11, SLC24A1, BCL2L12, OGG1, ENSG00000267852, NAT9, MIR451B, MPPE1, MSMP, NECAP2, ZNF699, ARHGEF18, TTC14, NSUN4, ZKSCAN3, CABLES2, ENSG00000269110, LOC105374524,
MIR548C, PSMC1, ENSG00000187653, SPAG7, DDX19A, TRAPPC11, NCK2, EXOC2, ZNF449, LINC01635, RPL23AP79, CCNG1, VPS52, ENSG00000111780, H2BC8, CRELD1, ATG7, CD63, HSPA1B, SLC25A3, NEU1, KANK1, GCC2, SNHG7, ARPC5L,
SEC23A, ZFP36L1, TINF2, PAX8-AS1, TRMT1L, LINC01547, STEAP3, ODF2, HACD3, COX7A2L, LARP1, RRS1, NEK9, AP001062.2, FRYL, ADARB1, RTF2, AGA, GATC, AK9, CTDP1, MBTPS2, ENSG00000279576, ENSG00000264187, RAD18,
TSNAXIP1, RAB11FIP2, RBM3, C19orf53, DNAAF8, TFAP2A, HOXB3, CDCA2, MIB2, ENSG00000259251, ENSG00000064489, MITD1, GALNT11, ZC3H15, SNHG21, DRC3, TRAF7, SIRAL2, ZNF57, FAM185A, GAB1, HOMER1, CDK1, SLC25A19, TRIQK,
PEAK1, WDR87, ICE2, DBT, AOPEP, ORMDL3, ZNF736, ANAPC1, PAGE5, AC016738.1, RLIM, GLG1, USF3, LOC100652758, NDUFB6, TAGLN2P2, MRPL42, HNRNPA2B1, MIRLET7IHG, ORC4, GPBP1L1, ZRANB3, NCBP2AS2, PAX6, MRPS31,
ZFPM2, ZSCAN5A-AS1, LUC7L3, AC012181.2, GET3, ZNF594, SNAI1, SSR4P1, BORCS5, FTL, PDZD11, C3orf86P, ENSG00000224786, SAP30L, TMEM87A, TENT5A, ENSG00000254635, BLOC1S5-TXNDC5, MED23, ID3, PGBD4, AP005262.2, PSMD2, COMMD9, AC127002.2,
ACSM3, SNX12, SHQ1, H3C13, AAGAB, IGHMBP2, LAPTM4A, CKS1B, H2BC21, SPRED2, ENSG00000234393, ENSG00000197099, ZNF175, ZNF227, ERCC1, ANKRD34A, ZNF311, JAK1, RPL12, ZFHX2, SMTN, RRN3P1, ENSG00000283189, ENSG00000274775, MAPK3,
MYSM1, RPN2, ACSF3, SETD4, LRRCC1, DAB2, HSPB6, PSMD14-DT, AXDND1, Z98884.1, SPCS1, ZNF174, CD2BP2, MIR548AM, BZW1, IRF2BP2, CAPN15, LINC01504, HACD2, AC104506.1, SRP54, AC012313.9, TRG-AS1, CMC1, ARHGAP4,
UBA1, BSG, NMNAT1, LSM8, ARHGAP21, SUGT1-DT, DDX27, DLL1, DNAI7, DCTN4, TRAPPC14, DUSP1, UQCR10, ZNF561, MIATNB, MISFA, ZNFX1, RBM15-AS1, AL358933.1, CENPF, DNPEP-AS1, CDKL3, ACTR3, LINC01409, TEX10,
SSU72, ENSG00000238123, TBL3, RAE1, ELP5, ENSG00000233937, ACTMAP, ILF3-DT, ZMAT5, PUSL1, ACKR2, FRG1-DT, Telomerase-vert, PLK4, AC090527.3, BRCC3, STIM1, S100Z, AL513320.1, FAM114A2, LINC00680, EPB41, POP1, ENSG00000283142, PMPCA,
POLH, ENSG00000226435, GSTO2, LTAP1, CCAR1, RNF135, PER1, AC002310.2, SIX4, CTU1, CCT6B, ZNF391, ADH5, H2AC12, ZC3HAV1, TBCB, PRCP, EIF2B2, ANKRA2, ENSG00000236269, MRPL46, POU2F3, ENSG00000269859, STX18, SETDB2,
ARL4A, KNOP1, AL583839.1, IQCK, TNRC6B, SLC36A4, SMG1P1, DAXX, ARHGEF6, DDOST, ENSG00000257839, ZNF106, ZNF501, RNF181, RTEL1, SPRY3, DENR, SIKE1, NAA20, CLP1, MRPS21, POLR1G, TBC1D14, MAP4K1, COMMD10,
NUDT5, ENSG00000279446, WDR64, SART1, LYN, C2orf76, AP005264.4, LRPPRC, DNPEP, METTL3, IQSEC3, SYP, MYCBP2, GTSF1, LRCH3, RAD23B, MRPS12, ATP13A4, GFI1B, RBBP9, CAMTA1, ENSG00000268163, CDK16, TMEM44, RPP38-DT,
UFSP1, RNASEH1, DERL1, DAZAP2, ENSG00000268061, MRPL34, ENSG00000257379, ZNF548, ENSG00000272822, OGA, ENSG00000259867, KPTN, ENSG00000260170, KIAA0586, CRTC2, VWA5A, DNMT1, ENO3, LCOR, LOC100507053, SLC4A1AP, FGFR1OP2, NKIRAS2, LTO1, SRSF4,
WDR27, EXOC5, STUB1, RNY3P11, DCAF1, C6orf62, SPACA6, FKBP15, EEFSEC, ARHGAP5, GUSBP1, CCDC146, MRPS14, RAD23A, UBXN2A, AC105137.2, LINC00896, PCF11, REPS1, YPEL3, CDT1, HNRNPU, IL34, CAGE1, ABHD17B,
ESCO1, ENSG00000265818, ATP6V0D1, SCAT1, HMBOX1, TRAPPC4, THAP9, GPR158, SYNGAP1, CLK3, MOV10, PSMC3, TIMM10, RPS28, VTI1B, ZNF100, ZNF747, TANGO6, GFM2, GIT2, LRFN4, TMEM167B, THAP11, UTP11, UPF3B,
ARMCX5, AC009309.1, WDPCP, LMO2, OTUD5, PACRG, RNVU1-28, PIP4P2, TTC13, NME2, RSBN1, BFAR, ENSG00000266904, TPR, SF3A2, HSPBP1, SPOPL, CIDECP1, SLC71A2, ZNF211, H1-2, GABPB1, ATP5MC3, RC3H2, FHL3,
CTIF, DNAJA3, VRTN, CEP57, ZFAND2A, BAZ1A, PSMD8, GLI4, PEX1, KYAT1, YWHAG, AC005523.1, ENSG00000268889, PRDX3, ENKD1, TOR1AIP2, CARD9, ADPRHL1, ZNF229, CCDC59, ESYT1, ENSG00000174840, TYW2, MAP4, MED10,
MLF1-DT, IDNK, RHOB, STRN, SNORD43, ELMOD3, RPL36, PTPN12, SEPTIN2, ZNF91, JTB, SPATA2, RECQL, LINC00690, TP53RK, CALM2, H2BC4, CCDC192, DCTPP1, RNF144B, HELQ, OSGIN2, PRR29-AS1, MPLKIP, RAB30-DT,
KPNA3, NOP35P1, SGO2, C4orf33, ATP6AP2, ENSG00000269038, RNA5SP122, DUS3L, SFI1, C8orf44, CDK7, MEIS1, CYB561D1, TMEM116, R3HCC1, IKBKB, ENSG00000271784, SLBP, ZNF552, R3HDM1, LINC00853, EIF2AK3, UBR5, TXNIP, COL9A3,
MEA1, ZNF263, RFC5, CELF5, AC069185.1, SORT1, MAGEC1, STK40, ZNF169, DIP2C, PARG, STRIP1, AURKC, VRK3, DFFB, SYMPK, LINC01260, MAEA, YWHAZ, UBE2A, ENSG00000282381, ADPRM, ENSG00000279579, LOC124903667, STRADA,
CYSRT1, DNM1L, TBX18, KIF18B, SZT2, SNX14, SGK1, SEPTIN9, TADA1, CHCHD6, RPS29, ENSG00000253133, KRT13, MIR4757, B4GALT3, METTL25B, STAMBP, ETFB, RITA1, SAMSN1-AS1, DHX38, ENSG00000196826, LINC01287, TM9SF3, MED12,
MAP4K2, ENSG00000230530, RBMX, ZNF700, DNASE2, STK38L, ENSG00000267360, ENSG00000225969, ZNF304, ROMO1, NUP93-DT, PALB2, NOL11, CNOT10, YTHDF2, SMIM15, RCHY1, MED21, MFN2, AHI1, PRUNE2, MIR4727, ST6GALNAC1, AL034428.1, TACC1,
UBN2, TLE3, AIFM2, ZNF629, CIC, NUDT2, TBC1D22A, TET3, HNRNPR, PTGES2-DT, BST2, POLR2G, PSMB4, CXXC1, EIF1B, LMNTD2, TOGARAM1, PCBP1-AS1, AMIGO2, PDIA5, HIPK1-AS1, VWDE, MALSU1, CEP290, ZNF232-AS1,
FCF1, PDCD6IP, POLR2M, HDDC2, SAP130, ZNF195, LRRC8A, LRRC28, SETD9, TRGV8, SHLD3, GTF2I, MRPL10, TMEM43, NUDT9, TSSK3, GUSBP11, SMIM26, OAZ3, ZNF561-AS1, ENSG00000259132, C2orf42, COBLL1, EMG1-1, AC103952.1,
DDX41, POLDIP3, DCAKD, RANBP1, NACA, ATP5PO, NOC4L, TPD52L2, CEP162, RPS17, RGL2, IFTAP, KCTD21-AS1, HNRNPH2, COPS5, GPR137, C8orf33, MIR6790, CHAMP1, FBXW2, MOCS3, USP43, CYP4V2, RGL1, LINC01056,
RBM12B-DT, ATP5PD, MYBBP1A, HBP1, ENSG00000233695, FDPS, SLC25A5-AS1, NUTM2B-AS1, ESF1, ZNF35, ENSG00000281501, MTREX, PHF5A, ENSG00000267321, LINC01465, ENSG00000252211, TRMT112, ENSG00000265401, PRICKLE3, EMC4, RAB3A, MAGOH, TIGD1, ALG11, AC015802.4,
EIF2B4, ZCCHC7, HSPE1, DRC4, RAB33B, USP10, ENSG00000229947, ENSG00000269307, ENSG00000203761, DCTN5, MIPEP, SLC25A14, APLNR, NDUFB9, LYPLA1, TSHZ1, ARL2BP, FERRY3, SNX30, ARMC1, CFAP410, TRPV2, BET1, RAMACL, SACM1L,
NEDD8, FAM117B, AC010328.1, ENSG00000269533, KANSL2, APMAP, ZNF670-ZNF695, SGSM2, MED22, C5orf15, SPTLC2, POLR2J2-UPK3BL1, ENSG00000232065, PCM1, NFIC, ENSG00000274655, MBD3L1, WDR3, TTBK1, BTD, UBXN6, ADGRG1, RHBDD1, ENSG00000260806, COQ10A,
ENSG00000269476, FANCM, ADAT2, EIF2S2, ENSG00000264772, ZNF252P, SGTA, ENSG00000270562, P4HA1, ARFGEF2, DSE, VCPIP1, RPL37A, CNPY2, AFF1, MTTP, FNTA, SEC22B, AL137856.1, NAA60, CFAP99, LIPT1, HIPK1, CCDC15, UTP4,
RIC8A, LOC105372295, TP53BP1, LRRC47, MOGS, MIR3189, CERT1, IKBKG, PSMA3-AS1, RASSF3-AS1, PPAN, ISCA2, ENSG00000176222, CBLL1-AS1, COG3, BISPR, RAD9A, DNAAF5, HSPB1, ZNF280C, NKAPP1, SCFD2, MIR4777, FASTKD5, RIMOC1,
TMEM70, VIRMA, AL359878.1, ZNF776, MAPDA, PNRC2, CLCN3, ENSG00000227910, ATP6V1D, PLPBP, FLOT1, C1orf159, ALG10B, ENSG00000204860, ECHDC2, ENSG00000255992, SAMMSON, ENSG00000273734, KIAA1143, ITGB1-DT, PPP2R1B, WDFY2, LMNB1-DT, EXOSC9, HARS2,
SUDS3, LOC102467226, SPN, ENSG00000250061, PHC3, PSMB5, ENSG00000277142, TIMM17B, RAB30, SLC16A13, CSNK1E, DDX47, CDC45, ODAD4, MIR6781, ENSG00000282024, MAP3K11, RBM41, TIPRL, LOC101928053, WDR89, ZFYVE26, RN7SKP168, H3C1, ABCA11P,
FANCI, CDC20, PDCD10, RPS16, LINC00355, LOXL3, ATP6V0A1, USP4, ENSG00000226756, PPP1R12C, INO80B-WBP1, MUC1, PTCD1, ENSG00000277108, ANGEL2, ENSG00000245910, MICOS10-DT, UCA1, RPS21, ENSG00000258957, TMPRSS4, RAD50, AMDHD2, RBM28, MIEN1,
ASTE1, RPS11, PRKDC, ANK3, THUMPD3, ZNF792, G6PC3, ZFP91, AL359258.1, GALM, MRPS34, ERI1, ENSG00000268107, ENSG00000231154, ENSG00000176700, RBM27, ASPSCR1, TOR3A, NAA30, MEX3C, MGME1, RRP9, RPLP1, ILF3, GATB,
SEPTIN7, ELMO1, TBC1D25, COX20, NEMF, TZMP1, AVL9, SCFD1, ZNF134, LRG1, NVL, MEIS2, OFD1, ENSG00000105793, MIR7-3, MRPL21, PARS2, AURKA, SEC24C, BLOC1S1, GFM1, FOXL2, CATSPERG, ZNF408, ZEB2-AS1,
APOM, RACK1, RBM12, CAPN1-AS1, TAF1D, ZNF580, HARS1, CDK5, TIMM17A, INO80B, LEO1, TTC39A, TPK1, AF241728.1, TSC2, RBM25, WDR43, ZNF582, LTN1, BLTP3B-DT, TFEB, TMEM230, NDUFB11, AUNIP, FBXO34-AS1,
CCDC137, CHD2, AC118553.1, FAM218A, GCA, SRSF1, MIER1, KHDRBS1, HAPSTR1, EXOC6B, LOC105372480, DRG2, ICAM4, CRCP, PAX8, SNORD13, OXA1L, PIGM, ARPC1A, CEP83, ZNF671, MED24, H1-4, ENSG00000253720, NDUFAF4,
RPS15A, ARCN1, GAPVD1, FAM110A, DDX21, ZBTB37, PCNX3, PRKCH, ENAH, STAT1, MYL11, TMX2-CTNND1, GLT8D1, MRPS18A, ZNF146, TBC1D10B, CCT2, TMEM59, EED, H2AC11, GRIK5, PCTP, CLIP1, NOC2L, AP001412.1,
AL031665.2, APTX, ENSG00000258168, UBL7-DT, POLQ, ENSG00000258704, OSCAR, RRM1, STEEP1, ITK, NOP53, ENSG00000257800, EXOSC3, PSMD7-DT, ILK, ENSG00000271849, NGDN, RPN1, LRRC63, ENSG00000253981, PDCD7, LRGUK, RPL7L1, NKIRAS1, SRSF7,
NUP133, COA4, LEPROT, ATP7B, DDX39A, INVS, LRRC51, SMG8, TMX1, MCM9, ZNF121, TOR4A, SLC61A1, NCSTN, FBXO8, LIPC, BUB1B, FBXW7, SLC25A5, ARAP1, MED30, RHOA, EID1, IMMT, NDUFV2,
SCP2, EPM2AIP1, AC114271.1, ATAD1, PUS3, ENSG00000227671, ENSG00000223508, ZNF385D-AS1, CCDC12, NR2C2AP, KMT2D, ALG2, DGKA, RNF220, BX284668.6, ZNF684, HNRNPC, ADAMTS1, SRRM5, COMMD5, ENOX2, ADTRP, MPDU1, PRSS16, WDR36,
HNRNPUL2, HAGH, RPF2, SINHCAF, TMPOP2, ZNF420, CBFA2T2, RAN, HES1, SPA17, RETREG2, TEX19, DR1, ZNF678, PBX2, ZNF821, MTCH1, ENSG00000220804, ZNF283, MRPL27, ATF3, LIG1, ENSG00000272721, SMG7-AS1, DYNLRB2,
PSMG2, TTC1, H1-10, BTRC, ZNF74, ENSG00000251445, ZNF674, HDAC8, DHDDS, SNORD14C, PAGR1, SYNJ2BP, SNORD95, KBTBD7, SPRTN, USP54, RNU5E-1, SRCAP, NOA1, NAGLU, FASTKD2, ZNF599, RGS9BP, C16orf86, ARHGAP19,
RPS14, ZNF143-AS1, DOCK8, SH3BP2, METTL4, HINFP, VPS51, H2BC5, EIF2S1, LMAN2, SSR4, SNRPA1-DT, TANGO2, RPL8, RPL15P11, THAP4, SCAF1, SLF1, ENSG00000145979, RPPH1, NME1-NME2, CKMT2-AS1, MED13, CCZ1, IRF2,
ENSG00000257135, ATL3, PROSER3, DCTN2, FLJ33534, ARHGAP19-SLIT1, ZNF286B, TRIM59, CDC37L1-DT, CEBPZ, ENSG00000256377, SUB1, C5orf34, UBE2D3, HEATR1, G6PD, PLBD2, SLC66A3, KIF20B, FKBP3, RORA-AS1, SPMIP8, SRD5A1, RPL18, SLC35A5,
SART3, MRPL39, SNORD118, RNF113A, ENSG00000169084, ENSG00000256966, RNF4, PJVK, TIMM21, ORC3, INPP5F, EAF1, SNORD15A, GRM7, BMPR2, SKP1, CHTF8, PAPOLA, DPCD, ZNF480, SAP18, ZNF681, TTC27, QNG1, NUDT18,
AC244034.2, KLHL28, GLUL, AC090587.2, TM9SF2, NELFCD, CCNB1IP1, ZNF394, ENSG00000228293, ABCC10, AC110769.2, CEP44, TSC22D1, ERLIN2, TCEA1, PACSIN2, RAP1GDS1, ZNF654, INCENP, AP000347.2, PBLD, ERMARD, DAPK2, PHF14, IQUB,
PPM1D, MICOS13, IFT80, XIST, ZNF396, PIERCE1, DNAJC17, ACOT7, RNPS1, CFAP95-DT, VAMP4, RRP8, ENSG00000224157, PPP4R3B, TCTA, SH2D6, VPS33A, ENSG00000275406, TAF12, FPGT, METTL17, CCT5, RACGAP1, LOC107984643, ENSG00000260342,
MROH8, PTPN1, DDR1, LOC105371773, EIF2D, NUP54, TIMM29, SDCBP, LYPD5, AC020765.2, TMCC1, TRAPPC9, JTB-DT, NR2F6, DEF6, ENSG00000267179, RPS18, AHCTF1, GMPR2, CCR1, CCDC85B, ENSG00000280186, AC020910.5, SHARPIN, PSMA4,
BRD10, HBG2, GPR146, ENSG00000254780, MPI, APAF1, SSR1, TUBA3FP, VCP, PPP4R3B-DT, CREBZF, SNRNP48, ENSG00000166272, TUFM, ENSG00000233098, MTMR2, AC091212.1, YARS2, GTF2IRD1P1, AFAP1-AS1, CRADD, ENSG00000248503, BAZ1A-AS1, MRPS28, PPIG,
ASCC2, ZNF519, CEP63, RN7SL832P, AC027644.3, C12orf57, STK4, TOB2, ETFRF1, SAMD9, RAD51-AS1, GAN, POC1B-GALNT4, SSRP1, TM4SF19, ENSG00000255104, HGH1, CCDC77, ATP6V0E1, MED1, CEP250, TMEM33, POMP, SAMM50, CRACR2A,
MIR7-3HG, RPL13, DEUP1, FNBP4, EXOSC4, MTM1, ZNF534, USP19, MAP4K3-DT, ENSG00000268750, DUSP10, ERICH1, MINDY2, GALE, AC069280.1, C2orf68, ATAD2, STXBP5-AS1, NLRP6, AC017083.1, POLR1B, RASA1, EXOC3, RAB5C, GLB1L,
COX8A, SP3, MDH1, LOC107984948, PELI1, DTX3L, PDSS1, PLXNA2, TMEM208, VPS18, AC004771.4, TJAP1, SDHAF1, NUP37, SNAP23, GRAP2, HSPBAP1, PHLDB1, EDDM13, NAPA, PPP4R3A, VCF1, RRAS, EDRF1, ENSG00000215154,
COA6, MIR548H4, SHC1, MTA2, SMARCAD1-DT, ZDHHC24, CPEB3, ANXA3, CCDC174, ZNF566, CDH13-AS2, GLA, GLUD1, ENSG00000270316, MTRFR, FADS2, GBA1LP, ARHGEF37, AC010271.2, SAP30, SOD2, ZDHHC7, KDM4D, TRMT61B, CCDC116,
RAB29, POMT2, ZNF487, OBI1, MCM7, TSNAX-DISC1, ARRDC2, ZNF222, ENSG00000228265, NOP58, MORN1, TSPYL1, OXLD1, FPGT-TNNI3K, WDFY3, HMGCL, MARCHF7, CLNS1A, KMT5B, AKAP8L, TRIM38, TFCP2, AC048341.2, LOC124905013, ENSG00000260404,
SF3A3, UBR1, TIPE1, PFDN6, ZNF17, RRP12, RAP1GAP, RAB8B, RBM43, ZNF333, AC005972.3, MRPS31P5, CTNND1, C12orf76, ENSG00000274647, TMEM245, WDR82, KDM4A, POLE4, LETM1, NOP16, POM121, WRAP73, CLASP2, TRIB1,
CDC42, LETM2, PSMD12, ZNF367, ZNF317, CSKMT, GNAI2, SNHG32, BAG3, AC135050.5, ENSG00000262304, ENSG00000226043, MIR3181, GART, KRIT1, SNX27, CDC50A, TTC14-DT, CISH, AC114956.1, CXCL16, AC092068.1, SULT6B1, ACAD8, NLN,
ZNF138, NUP205, PQBP1, TMSB4X, INTS12, LSM2, TRIM4, TMPO-AS1, TADA3, ESCO2, ZNF652-AS1, UBE2M, PNISR, ARPC3, LINC01524, ISY1, MKRN1, SDHC, VPS26A, SMPD3, TMEM18, ZNF107, ENSG00000273654, SAP30-DT, GANC,
MTG2, MKNK2, ATP5MK, ENSG00000233352, CD19, KBTBD8, ENSG00000271616, PHF19, ATM, SYAP1, BRI3, RPS19BP1, PLGRKT, AP001432.1, SSU72-AS1, NLK, IBTK, ATG5, AKT1S1, KIAA0753, LRP10, ANXA11, NFKBIB, H3C10, RABGGTB,
ENSG00000246889, ZDHHC14, CSAG4, TCP1, ATP1A1-AS1, ARL14EP, PLEK2, SSX1, PHC2, GRK6, GSTCD, Z95114.4, MAT2B, LIMA1, BCL2L13, ENSG00000232756, OMA1, ENSG00000255073, ENSG00000264057, ENSG00000232104, PAIP2, MAMSTR, HMGN5, ENSG00000278050, ANKRD13C-DT,
MIR548H3, PPM1L, HSD11B1L, AQP10, ENSG00000236869, STAG3L5P, ENSG00000267022, RNF43, SLC35B4, NFKB1, NDUFAF7, ZNF605, TMEM129, GOLPH3, C1orf122, BCKDHA, PRKAA1, ZNF675, UQCC4, LINC00667, THAP1, RPAP1, AL080276.2, SCLT1, ZNF223,
PEX12, STAU1, ATP6V1E1, ENSG00000283208, ELP3, ZNF37A, TRAK1, ZNF582-DT, PIGS, RBL2, SEPTIN7P2, CYB5D1, CREB3L1, SNHG19, RNPC3, RPL27A, LINC01366, LOC101929609, C19orf25, NUP93, ZNF324, AL137009.1, NUP50-DT, POLR3K, ADAM9,
FTO, DLGAP5, AC098479.1, WDR55, ATG12, STX8, ENSG00000256646, NPC1, AGO1, CYB5R4, PROSER2-AS1, STAG3L1, PRKAR1A, BROX, TPI1, ERLEC1, REXO5, ENSG00000267140, PRMT7, SLC39A8, H4C11, MTSS1, SNAP29, TNIK, CDC23,
UTP18, STX5-DT, AEN, SRSF10, PNPT1, SLC15A4, AL359258.2, BBLN, H1-3, NORAD, IFT46, TCERG1, TMEM35B, PPCDC, PSMA2, EFTUD2, RPS25, MIEF1, XPC, KCNC3, CWF19L1, UQCC3, RAB11B-AS1, RNF168, DDX60L,
EIF5A, DPAGT1, ZNF33A, EIF4E2, WDR73, AP3S1, BTG1, CIMIP5, PCED1A, DHFR, MIR6807, RWDD4, AC090115.1, PMS2, OXA1L-DT, KLHL32, ZNF512, BRCA2, ENSG00000267002, SLC26A11, MEF2A, FAR2, SNX25, ENSG00000256206, MUC12-AS1,
MRM2, C12orf43, P2RX6, GPATCH3, GSTO1, KAT2A, FBXL19, IFNAR1, SLC33A1, CXCL1, ZNF606-AS1, SEL1L, ZNF84-DT, TRAF3IP2, LNCATV, SNORA21, SZRD1, ENSG00000227492, TASOR2, ASF1A, AMMECR1L, ENSG00000258311, MBTD1, POLR2C, ZNF649
